Phenotype: Sensory ataxic neuropathy
Organism: Homo sapiens
Source: Human Phenotype Ontology gene annotations
Identifier: HP:0003434
Parent terms: is a Sensory neuropathy

Genes with this phenotype in their diseases (3):
- POLG (DNA polymerase gamma, catalytic subunit): mitochondrial DNA depletion syndrome 4b (OMIM:613662, 2/2); sensory ataxic neuropathy, dysarthria, and ophthalmoparesis (OMIM:607459); progressive external ophthalmoplegia with mitochondrial DNA deletions, autosomal recessive 1 (OMIM:258450); 1 more
- DHH (desert hedgehog signaling molecule): 46,XY gonadal dysgenesis-motor and sensory neuropathy syndrome (ORPHA:168563, very frequent)
- TWNK (twinkle mtDNA helicase): sensory ataxic neuropathy, dysarthria, and ophthalmoparesis (OMIM:607459); Sensory ataxic neuropathy-dysarthria-ophthalmoparesis syndrome (ORPHA:70595, frequent)
